# nitrite efflux transmembrane transporter activity

Organism: Escherichia coli K-12
Source: Gene Ontology annotations
Aspect: molecular function
Evidence codes: EXP inferred from experiment

Enables the transfer of nitrite from the inside of the cell to the outside of the cell across a membrane.

Genes annotated directly (1):
- narU (nitrate/nitrite transporter NarU): enables, EXP PMID:11967075; EXP PMID:9037773

Identifier: GO:0015514
Synonyms: nitrite extrusion permease activity
Parent terms: is a nitrite transmembrane transporter activity; is a secondary active transmembrane transporter activity; is a efflux transmembrane transporter activity
